Organism: Macaca mulatta
Source: Gene Ontology annotations
Aspect: cellular component
Evidence codes: IBA biological aspect of ancestor; IEA electronic annotation

Genes annotated directly (1):
- TAF1B: part of, IBA; IEA

Genes annotated directly: part of, IEA (4):
- TBP (TATA-box binding protein)
- TAF1D
- TAF1C
- TAF1A

GO term: RNA polymerase transcription factor SL1 complex
A RNA polymerase I-specific transcription factor complex that contains the TATA-box-binding protein (TBP) and at least three TBP-associated factors including proteins known in mammals as TAFI110, TAFI63 and TAFI48.
Identifier: GO:0005668
Synonyms: selectivity factor SL1 complex; TIF-IB
Parent terms: is a RNA polymerase I transcription regulator complex
